G protein-coupled receptor dimeric complex (GO:0038037)
Mus musculus, miEAA, GO Annotations indirect mature

microRNAs (16):
mmu-miR-105 mmu-miR-149-5p mmu-miR-150-5p mmu-miR-291a-3p mmu-miR-294-3p mmu-miR-295-3p mmu-miR-302a-3p mmu-miR-302b-3p mmu-miR-302d-3p mmu-miR-3110-5p mmu-miR-425-5p mmu-miR-5125 mmu-miR-5127 mmu-miR-743a-3p mmu-miR-743b-3p mmu-miR-7b-5p
